Organism: Homo sapiens
Source: SignatureDB (Staudt laboratory)

Genes (27):
ACSS1, ALDH1A1, ATF6B, BMP6, CD81, CDKN3, COX15, CST3, DEGS1, FNBP1, FTL, FTSJ1, GLRX, GPHRB, ISG20, ITGB5, LIPA, MANF, MZB1, PPP2CB, PRDX4, RBM7, RNASE4, SLC1A4, SLC3A2, SLPI, SPOP

Gene set: XBP1 TARGET OTHER
